GO term: macrophage activation
Species: Canis lupus familiaris
Database: Gene Ontology annotations
Description: A change in morphology and behavior of a macrophage resulting from exposure to a cytokine, chemokine, cellular ligand, or soluble factor.
Identifier: GO:0042116
Synonyms: macrophage polarization
Parent terms: is a myeloid leukocyte activation
Child terms with annotated genes: microglial cell activation (8); macrophage activation involved in immune response (13)
Aspect: biological process
Evidence codes: IBA biological aspect of ancestor; IEA electronic annotation

Genes annotated directly (1):
- IFNG (interferon gamma): involved in, IBA

Genes annotated directly: involved in, IEA (6):
- CRTC3 (CREB regulated transcription coactivator 3)
- FCER2 (Fc epsilon receptor II)
- IL13 (interleukin 13)
- STK39 (serine/threonine kinase 39)
- TLR4 (toll like receptor 4)
- WNK4 (WNK lysine deficient protein kinase 4)

Further genes annotated to more specific terms (16):
A0A8I3Q0X8, LBP, C5AR1, HAVCR2, NMI, DYSF, SBNO2, TNF, CX3CR1, C1QA, IFI35, PLCG2, CLU, JAK2, TYROBP, SYK
